Organism: Homo sapiens
Source: ChEA3 tissue library, cervix
Content: genes co-expressed with the factor in samples of this tissue

Co-expressed genes (300):
ZNF207, ZNF37A, XRCC2, SENP5, ZNF594, RNPC3, EPM2AIP1, ZGRF1, FBXO22, GK5, MPHOSPH9, ZNF714, PTAR1, ZNF587, CHML, MTX3, KHDC4, RP11-631M21.7, ZNF451, USP45, MTBP, KLHL31, RP11-480G7.2, U2SURP, ZC3H11A,
PRP4K, ZNF460, CCDC54, PURB, RIMBP3C, DGKE, CLHC1, RBM12B, ZBTB37, ZRANB2, TRMT13, ZNF326, ZBED5, SLC60A2, ZNF791, BRWD1, PDE4D, AC002310.10, CTC-360J11.4, LUC7L3, NKTR, RPL6P9, CCT6A3P, ANKRD10, ZNF621,
POTEF, TUBE1, CEP295, DMXL1, KITLG, EDDM3B, RLIM, SCAI, THOC1, ZNF655, TRIM52, RANBP3L, SLC16A4, CCDC66, ATP5F1AP10, USP33, GGTA2P, MRE11, MTHFD2L, RBM25, PTCD3, ZBTB26, N4BP2L2, PNN, SDCBPP2,
PNISR, RGPD8, MAT2A, PHIP, MDM4, ATAD5, TOR1AIP2, EXOSC8, FBXO43, FRA10AC1, HNRNPA1P16, BDP1, PTPN4, DENND11, ALG9, UBN2, RABGGTB, NUFIP2, MKLN1, RANBP6, PDE7A, HAUS3, VHL, MRPL42, NHLRC2,
SCO1, ZNF562, PAXBP1, ZNF37BP, AC013267.1, MYSM1, PANK3, FUBP1, MRPL15P1, RP11-1070B7.3, ALG10B, TUT4, RP11-619A10.1, ZBED11, ARGLU1, SETD6, PRPF39, DCP2, FAM76B, TTC14, RBM26, SYT15, SRSF11, SENP6, DDX17,
PCF11, RBMXL1, RNF169, FASTKD1, TM2D1, PUS7L, GTF2H2, SLC35A3, TAF1D, OTUD3, IGHVIII-44, ZFX, WDR11, CEP95, CRBN, PTGR2, ZNF738, SCML1, TASOR, RP11-573D15.1, RPGRIP1L, S100PBP, ANKRD26, SHPRH, DNM1L,
NEU3, CCAR1, GFOD1, TRAF5, FSD1L, CCDC144BP, MTERF2, HNRNPDL, CPB2, SUB1P2, RP11-673D15.9, SLC25A36, KNTC1, PRR14L, AC064850.4, TCERG1, CACUL1, HNRNPH1, RP3-408N23.4, CREBZF, ZFAND1, AHSA2P, NR2C1, MALT1, CCT6A2P,
RBM6, CTAGE7P, RGPD6, ZNF789, METTL8, VCPIP1, AC000081.2, SLC16A6P1, TIA1, SLC5A3, RP11-474D14.2, ZZZ3, ATM, CEP290, PEX1, CHD1, ZNF33A, SMCHD1, SLF1, HMGB1P7, ZNF780A, MYLK3, ZNF587B, RPL32P3, ZNF572,
NAA25, MTPAP, HNRNPU, AGO3, PRKD3, ZFP62, IRGQ, SLC4A7, SMIM18, THOC2, SMC5, ZC3H8, ZMYM2, CEP97, FAM227A, PIKFYVE, TTC21B, ZNF749, CFAP52, ZBED6, XPO4, ZNF678, FSD2, MCM9, TASOR2,
USP34, NDUFAF7, SLITRK5, AC024560.3, TARBP1, SLC2A11, CPSF6, ZNF24, ZNF623, EID2B, FNBP4, ETNK1, AP000866.1, PSMG4, CEP78, RO60, UQCC5, PPP1R15B, DIO2, RP11-123N4.4, ANKRD36, CAPN7, ZFC3H1, GEN1, RBAK,
ANGEL2, YTHDC2, RP11-266L9.3, POLG2, MED28, ZNF680, RANBP2, MFSD8, ADAT2, CCNT2, CEP57, FBXO9, SLC11A2, EFHC1, ZDHHC23, NFIA, NUDT13, MON2, PHOSPHO2, NAA16, RP5-1065J22.4, EEF1AKMT2, CELF1, USP49, DNAJB7,
TSEN2, ZNF644, DCAF16, FLVCR1, UBE2G2, SUCLA2P3, PRPF40A, ZNF555, RP11-432M8.18, CEP83, ARID2, MCM8, ATAD2B, KIAA1586, MTF2, DGKH, CAPRIN2, CASP8, DDHD1, DCAF4L2, RHEBP3, ARL17A, TEX15, OR7E162P, AKAP9

Transcription factor: ZNF121 (zinc finger protein 121)
